microRNA set: sterol delta7 reductase activity (GO:0009918)
Species: Mus musculus
Database: miEAA, GO Annotations indirect mature

microRNAs (2):
mmu-miR-26a-5p mmu-miR-34b-5p
